Factor: Su(var)3-7 (Suppressor of variegation 3-7)
Species: Drosophila melanogaster
Database: GTRD 18.06
Method: at least one ChIP-seq meta-cluster of the factor in the promoter, -1000 to +100 bp from the transcription start site

Bound genes (177):
Lon, Msp300, CG3609, RhoGAP93B, snoRNA:Or-CD11a, Elp6, Mnat9, CG1607, Rack1, E23, Adck1, Gapdh2, RpL7, sds22, Dic1, CG32767, Phs, CG10413, yin, CG13531, Hsp27, Nup37, mtSSB, CG32115, CG32982,
CG1792, CG13921, SLC5A11, l(1)G0320, lncRNA:CR44810, sp3, PNPase, Gprk2, snoRNA:U49:66Db, Chchd2, mrt, CG7639, mRpL23, moody, dup, Ent2, nebu, rdgC, Regnase-1, Brf, nxf4, Dpit47, snoRNA:U49:66Da, CG18622, CG9004,
ph-p, Nacalpha, CG6966, PIG-F, CG5535, asRNA:CR43964, CG3698, CG31789, CG8132, Seipin, cpo, Hexo2, Art3, CG6833, MFS10, CG45065, Chro, aralar1, CG12194, Phyhd1, RpL28, RpS15Aa, CG14762, OtopLa, CG2246,
mir-9378, snoRNA:Or-CD11b, RpL23, Boot, mir-4981, snoRNA:Me28S-A982a, bcd, Nelf-E, snoRNA:Psi28S-2949, CG1354, SLIRP2, Alg3, CG45064, Trmt6, jet, Sema1a, mRpL41, pigs, Mkk4, RpS21, CG13501, dnc, Ptpmeg2, Ugalt, eIF1,
CG31021, tzn, swa, Elp5, blw, RpS5a, sls, CG2930, snoRNA:Me28S-G3255a, org-1, Vha16-5, Fbw5, Top1, CG11857, RabGGTa, CG1275, fkh, CG4829, Ripalpha, Ssl1, CG3104, InR, Gs2, RpL14, CG5973,
CG15747, Mad, CG8079, LanB2, lncRNA:CR43126, CG12299, Fem-1, mRpS23, tank, TRAM, RpS27, CenG1A, Mer, CG42260, Tob, lncRNA:CR31840, FBgn0026370, Acsf2, tRNA:Asp-GTC-1-4, CIA30, CG8419, Rtnl1, RpS10b, CG7601, Dus2,
pho, Uhg4, yps, mts, eIF2Bbeta, lncRNA:CR42794, RasGAP1, RluA-1, CG14434, lncRNA:CR45277, CG5335, CG9147, mRpS10, Fbxl4, dco, CG9992, CG14100, CG15390, dpr20, HmgZ, RpL34b, snoRNA:Or-aca5, Cnx99A, Tsp3A, CG13896,
RpS28b, snoRNA:Or-CD11c
